Organism: Homo sapiens
Source: ChEA3 tissue library, osteoblast
Content: genes co-expressed with the factor in samples of this tissue

Co-expressed genes (300):
RP11-178H8.3, FTH1P6, AC073135.7, SEPTIN14P13, SEPTIN14P3, SEPT14P9, CTD-2028E8.1, RP11-407A16.1, KRT18P13, DIRC1, TRIM51HP, RP11-747H12.1, KCNA3, SPANXN3, AKR1C5P, FBXL16, RP11-299H22.3, MTCO3P24, HTR2C, NAP1L2, CUBNP2, SPRR2A, OOSP2, CYLC1, MTATP6P31,
OR4C15, RP11-131O15.2, MORC1, TM4SF19, CD69, GUCA1C, CFL1P7, CTD-2309H9.4, GSTA11P, QTRT1P1, RP11-790I12.4, TRBV24OR9-2, TFEC, MEMO1P4, AC063979.1, ALG1L14P, APOOP4, ARF4P4, ASH2LP1, B4GALNT2P1, BNIP3P23, CCNHP1, CFTRP1, CTD-2049O17.1, MRPS35P2,
MTCYBP11, NDUFS5P2, OR13C5, OR2L6P, OR2V1, OR5H7P, RBM48P1, RP11-210L7.1, RP11-265D20.1, RP11-325O24.1, RP11-342A23.1, RP11-440D17.2, RP11-585K6.2, RP11-856M7.7, IL36RN, DCDC2C, OOSP1, IL36B, RP13-977E11.1, CLEC19A, AC018512.1, IL36A, RAP1GAP, C3orf85, TRBV30,
ENTHD1, THEM7P, CAMK2B, CYP11B2, PGAM1P1, SOX17, OR9I2P, RP11-383B24.3, VDAC1P10, HSPD1P14, RP11-84O12.3, AC009518.3, CNOT4P1, RP11-419M24.4, HCN4, PNLIPRP3, RPL21P106, MTHFD2P3, RP11-93L14.1, CEACAMP10, MTND4P5, ODAPH, RP11-261B23.1, RP1-253B10.1, CEACAMP7,
KCTD4, KLF2P3, VIPR1, NF1P12, RP11-72M10.4, FRG2MP, HAO1, FOLR3, SMCO3, LYPD2, MTND2P38, RP11-123J14.1, RP11-191A15.1, KIF1A, CXCL9, SERPINA9, ZPBP, NR3C2, IMMP1LP2, KRTAP2-4, SLC17A6, ANKRD34B, AHCYP8, LRRC37A, DDX39BP2,
CDHR1, CTD-2320J21.1, SLC45A2, AC010731.4, SOD1P2, AKAP14, OR4A16, OR1E2, SIGLEC6, RPL17P12, ADGRB1, CD36, ADAMDEC1, DNAH5, SOD1P3, CYB561A3, RP11-521D12.4, SERPINB2, CHST5, MARK3P1, RP11-109G23.1, VCX3B, NETO1, GRM5, RP11-151H2.1,
CEACAMP11, NTMT2, RP11-529A4.4, MUC7, RP11-728C8.1, LRRN3, SUPT20HL2, EPHX4, VAX1, IL1RAPL1, H3C4, RP11-718B12.5, ATP6V1G1P6, DBX1, RP11-241F15.9, OR13G1, PNPLA3, AC073055.2, SCIN, NIFKP1, CTC-830E23.1, LA16C-360H6.2, PCLO, EEF1A1P31, NXNP1,
AC073387.2, RP11-575C1.1, ZPR1P1, SNX18P3, SLC25A3P1, KRT18P66, PPP2R2C, RPL23AP29, RP11-113I24.1, AC023347.2, HDAC9, SLCO2B1, C1DP4, RP11-59E19.3, SIGLEC18P, RALA, RP11-63K6.4, CX3CL1, P2RY10, HSF2BP, RP11-560I19.2, RP11-618K16.4, AC009237.17, AC009238.7, HMGB3P8,
SIGLEC9, KCNA2, SCG2, LRTM1, RP11-126O22.5, PALM2AKAP2, CDH10, NIFKP4, RSL24D1P9, RPEP6, PPM1N, SERPINA12, CD177, GRIA4, ELAVL3, MTHFD2P1, RP3-455H14.1, KRT36, MOSPD1, RP11-1003J3.1, AC007390.4, PTPRB, NT5C1B-RDH14, SLC6A13, CDH19,
CT83, C7, FAM117A, SLC7A14, RXFP3, PTPRR, RRAGD, RPL17P37, GPR27, MINAR2, RPS3AP12, RP13-147D17.1, TBC1D3, RP11-93O17.2, RP11-336N8.4, RP11-43P5.1, KCTD8, COX7B2, ENTR1P2, ARF4P1, NDUFA3P2, AC097463.1, RP13-926M18.1, NANOGP7, SYT3,
ITGA2, CXADR, AGGF1P2, GIPC2, KLHL1, AC008686.1, RP11-356O22.4, HMGN2P25, RP11-788M5.3, IL1RAPL2, RP11-60E8.4, GCM1, FFAR2, CYLD, DPP6, ATP5PDP2, HS3ST2, RP11-45P15.2, RPS3AP46, CDS1, GPR171, PSMC1P12, RP11-112N19.2, GNPTAB, MTND4LP1,
NPM1P49, CCRL2, PCDHA13, LCP1, PPATP1, BP-21264C1.1, ITPRID2, ABCB10P4, ADAMTS18, PBX3, VSTM2B, MAPK8IP2, CCDC92B, FCER1A, POU3F2, SLC11A2, MOAP1, PRNP, OPRK1, SNX10, CTD-2611O12.6, ABC7-42418200C9.1, RP3-382I10.2, RP11-364B14.3, ATP8A2

Transcription factor: ZNF280A (zinc finger protein 280A)
